Set: Tricarboxylic Acid Cycle (GO:0006099)
Species: Homo sapiens
Database: Enrichr library GO Biological Process 2026
Set type: genes annotated to a Gene Ontology biological process
Resource: http://www.geneontology.org/

Genes (29):
- ACO2 (aconitase 2)
- CS (citrate synthase)
- CSKMT (citrate synthase lysine methyltransferase)
- DLAT (dihydrolipoamide S-acetyltransferase)
- DLD (dihydrolipoamide dehydrogenase)
- DLST (dihydrolipoamide S-succinyltransferase)
- FH (fumarate hydratase)
- IDH1 (isocitrate dehydrogenase (NADP(+)) 1)
- IDH2 (isocitrate dehydrogenase (NADP(+)) 2)
- IDH3A (isocitrate dehydrogenase (NAD(+)) 3 catalytic subunit alpha)
- IDH3B (isocitrate dehydrogenase (NAD(+)) 3 non-catalytic subunit beta)
- IDH3G (isocitrate dehydrogenase (NAD(+)) 3 non-catalytic subunit gamma)
- KGD4 (alpha-ketoglutarate dehydrogenase subunit 4)
- MDH1 (malate dehydrogenase 1)
- MDH1B (malate dehydrogenase 1B)
- MDH2 (malate dehydrogenase 2)
- NNT (nicotinamide nucleotide transhydrogenase)
- OGDH (oxoglutarate dehydrogenase)
- OGDHL (oxoglutarate dehydrogenase L)
- PDHB (pyruvate dehydrogenase E1 subunit beta)
- SDHA (succinate dehydrogenase complex flavoprotein subunit A)
- SDHAF2 (succinate dehydrogenase complex assembly factor 2)
- SDHAF4 (succinate dehydrogenase complex assembly factor 4)
- SDHB (succinate dehydrogenase complex iron sulfur subunit B)
- SDHC (succinate dehydrogenase complex subunit C)
- SDHD (succinate dehydrogenase complex subunit D)
- SUCLA2 (succinate-CoA ligase ADP-forming subunit beta)
- SUCLG1 (succinate-CoA ligase GDP/ADP-forming subunit alpha)
- SUCLG2 (succinate-CoA ligase GDP-forming subunit beta)
